Phenotype: absent external auditory canal
Species: Mus musculus
Database: Mouse Genome Informatics, Mammalian Phenotype annotations of single-gene genotypes
Description: absence of the canal that connects the outer and middle ear
Identifier: MP:0009707
Synonyms: absent external meatus
Parent terms: is a abnormal external auditory canal morphology

Genes whose perturbation gives this phenotype (5):
- Psph (phosphoserine phosphatase): Psph<tm1a(EUCOMM)Hmgu>/Psph<tm1a(EUCOMM)Hmgu>
- Morc2a (microrchidia 2A): Morc2a<em1(IMPC)Wtsi>/Morc2a<em1(IMPC)Wtsi>
- Eya1 (EYA transcriptional coactivator and phosphatase 1): Eya1<tm1Rilm>/Eya1<tm1Rilm> PMID:10471511
- Ece1 (endothelin converting enzyme 1): Ece1<tm1Reh>/Ece1<tm1Reh> PMID:9449665
- Gsc (goosecoid homeobox): Gsc<tm1Pgr>/Gsc<tm1Pgr> PMID:10512191
